Organism: Saccharomyces cerevisiae S288C
Source: Saccharomyces Genome Database phenotype annotations

Genes whose perturbation gives this phenotype (1):
- GRR1 (SCF ubiquitin ligase complex subunit GRR1): reduction of function, classical genetics PMID:6988675

Phenotype: fermentative metabolism: increased rate (glucose)
Parent terms: is a fermentative metabolism: increased rate
